Organism: Saccharomyces cerevisiae S288C
Source: Alliance of Genome Resources disease annotations
Evidence codes: IEA electronic annotation

Associated genes (33):
- SST2 (GTPase-activating protein SST2): implicated via orthology, IEA based on RGS4 (Hsa)
- ALD3 (aldehyde dehydrogenase (NAD(+)) ALD3): implicated via orthology, IEA based on ALDH2 (Hsa)
- VVS1 (Vvs1p): implicated via orthology, IEA based on Slc2a1 (Rno)
- SSP120 (nucleobindin SSP120): marker via orthology, IEA based on Nucb2 (Rno)
- FUS3 (mitogen-activated serine/threonine-protein kinase FUS3): implicated via orthology, IEA based on Mapk1 (Rno), Mapk3 (Rno)
- FUN26 (nucleoside transmembrane transporter FUN26): implicated via orthology, IEA based on Slc29a1 (Mmu) | marker via orthology, IEA based on Slc29a1 (Rno)
- ERG2 (C-8 sterol isomerase ERG2): implicated via orthology, IEA based on SIGMAR1 (Hsa) | marker via orthology, IEA based on Sigmar1 (Rno)
- CMK2 (calmodulin-dependent protein kinase CMK2): implicated via orthology, IEA based on CAMK4 (Hsa)
- GRE3 (trifunctional aldehyde reductase/xylose reductase/glucose 1-dehydrogenase (NADP(+))): implicated via orthology, IEA based on AKR1C3 (Hsa)
- ACB1 (long-chain fatty acid transporter ACB1): implicated via orthology, IEA based on DBI (Hsa)
- ALD2 (aldehyde dehydrogenase (NAD(+)) ALD2): implicated via orthology, IEA based on ALDH2 (Hsa)
- GCY1 (glycerol 2-dehydrogenase (NADP(+)) GCY1): implicated via orthology, IEA based on AKR1C3 (Hsa)
- TOS8 (Tos8p): implicated via orthology, IEA based on PKNOX2 (Hsa)
- ABF2 (DNA-binding protein ABF2): marker via orthology, IEA based on HMGB1 (Hsa)
- GTT2 (glutathione transferase GTT2): implicated via orthology, IEA based on GSTT1 (Hsa)
- MUP3 (Mup3p): marker via orthology, IEA based on Slc7a11 (Rno)
- VPS73 (putative sugar transporter): implicated via orthology, IEA based on Slc2a1 (Rno)
- SCH9 (serine/threonine protein kinase SCH9): implicated via orthology, IEA based on Akt1 (Rno)
- ALD6 (aldehyde dehydrogenase (NADP(+)) ALD6): implicated via orthology, IEA based on ALDH2 (Hsa)
- PDE2 (3',5'-cyclic-nucleotide phosphodiesterase PDE2): implicated via orthology, IEA based on PDE4B (Hsa)
- CMK1 (calmodulin-dependent protein kinase CMK1): implicated via orthology, IEA based on CAMK4 (Hsa)
- YJU3 (acylglycerol lipase): marker via orthology, IEA based on Mgll (Rno)
- ALD5 (aldehyde dehydrogenase (NAD(P)(+)) ALD5): implicated via orthology, IEA based on ALDH2 (Hsa)
- KSS1 (mitogen-activated serine/threonine-protein kinase KSS1): implicated via orthology, IEA based on Mapk1 (Rno), Mapk3 (Rno)
- SFA1: implicated via orthology, IEA based on ADH1B (Hsa), ADH1C (Hsa), ADH4 (Hsa)
- CCH1 (calcium channel protein CCH1): marker via orthology, IEA based on Cacna1c (Rno)
- CMD1 (calmodulin): implicated via orthology, IEA based on Calm1 (Rno), Calm2 (Rno), Calm3 (Rno)
- NHP6A (high-mobility group nucleosome-binding protein): marker via orthology, IEA based on HMGB1 (Hsa)
- MUP1 (Mup1p): marker via orthology, IEA based on Slc7a11 (Rno)
- ECM38 (gamma-glutamyltransferase): marker via orthology, IEA based on Ggt1 (Rno)
- YPR1 (trifunctional aldehyde reductase/carbonyl reductase (NADPH)/glucose 1-dehydrogenase (NADP(+)) YPR1): implicated via orthology, IEA based on AKR1C3 (Hsa)
- ALD4 (aldehyde dehydrogenase (NADP(+)) ALD4): implicated via orthology, IEA based on ALDH2 (Hsa)
- YJR096W (aldo-keto reductase superfamily protein): implicated via orthology, IEA based on AKR1C3 (Hsa)

Disease: alcohol dependence
A substance dependence that is characterized by tolerance, withdrawal symptoms, increasing use, persistent desire to decrease consumption, time spent obtaining or recovering from alcohol caused by a physical and psychological dependence on alcohol.
Identifier: DOID:0050741
Synonyms: alcohol addiction; alcoholism
Parent terms: is a Alcohol-Related Disorders; is a substance dependence
